cytoskeletal protein-membrane anchor activity
Gallus gallus, Gene Ontology annotations

The binding activity of a molecule that brings together a cytoskeletal protein or protein complex and a plasma membrane lipid or membrane-associated protein, in order to maintain the localization of the cytoskeleton at a specific cortical membrane location.

Identifier: GO:0106006
Synonyms: cytoskeletal protein to membrane recruiting activity
Parent terms: is a cytoskeletal adaptor activity; is a protein-membrane adaptor activity
Aspect: molecular function
Evidence codes: IBA biological aspect of ancestor; IEA electronic annotation

Genes annotated directly (6):
- DCTN2 (dynactin subunit 2): contributes to, IBA
- HIP1 (huntingtin interacting protein 1): enables, IBA
- JUP (junction plakoglobin): enables, IEA
- PALM (paralemmin): enables, IEA
- HIP1R (huntingtin interacting protein 1 related): enables, IBA
- ACTR1A (ARP1 actin-related protein 1 homolog A, centractin alpha): contributes to, IBA
